Organism: Homo sapiens
Source: Rat Genome Database disease ontology annotations
Evidence codes: IAGP association of genotype and phenotype

Genes annotated directly (1):
- DAGLA (diacylglycerol lipase alpha): IAGP from ClinVar; IAGP from OMIM; IAGP from ClinVar PMID:25741868

Disease: NEUROOCULAR SYNDROME 2, PAROXYSMAL TYPE
This disease is characterized by daily paroxysmal spells characterized by eye deviation or nystagmus with abnormal head posturing apparent from birth or early infancy. The episodes tend to be triggered after sleeping, and most patients show improvement of the ocular symptoms over time. Affected individuals also have hypotonia, mild developmental delay, dysarthria, and gait ataxia; most have mildly impaired intellectual development.
Identifier: DOID:9006032
Synonyms: Benign Childhood Paroxysmal Tonic Upgaze with Ataxia; BENIGN PAROXYSMAL TONIC UPGAZE OF CHILDHOOD WITH ATAXIA; DAGLA-RELATED CONDITION; NOC2; PAROXYSMAL TONIC UPGAZE, BENIGN CHILDHOOD, WITH ATAXIA
Parent terms: is a Muscle Hypotonia; is a Neuroocular syndrome
